Organism: Bos taurus
Source: Gene Ontology annotations
Aspect: cellular component
Evidence codes: IEA electronic annotation

Genes annotated directly (3):
- LAMA5 (laminin subunit alpha 5): part of, IEA
- LAMB2 (laminin, beta 2 (laminin S)): part of, IEA
- LAMC2 (laminin subunit gamma 2): part of, IEA

GO term: laminin-522 trimer
A laminin complex composed of alpha5, beta2 and gamma2 polypeptide chains.
Identifier: GO:1990339
Synonyms: laminin-522; laminin-522 complex
Parent terms: is a laminin trimer
